# reciprocal meiotic recombination

Organism: Saccharomyces cerevisiae S288C
Source: Gene Ontology annotations
Aspect: biological process
Evidence codes: IBA biological aspect of ancestor; IDA direct assay; IEA electronic annotation; IGI genetic interaction; IMP mutant phenotype; IPI physical interaction; NAS non-traceable author statement

The cell cycle process in which double strand breaks are formed and repaired through a single or double Holliday junction intermediate. This results in the equal exchange of genetic material between non-sister chromatids in a pair of homologous chromosomes. These reciprocal recombinant products ensure the proper segregation of homologous chromosomes during meiosis I and create genetic diversity.

Genes annotated directly (53):
- CST9 (SUMO ligase CST9): involved in, IMP PMID:15066280; IMP PMID:23593021; IEA
- DMC1 (recombinase DMC1): involved in, IMP PMID:1581960; IMP PMID:16581767; IEA; IBA
- ECM11 (Ecm11p): involved in, IMP PMID:15598532; IMP PMID:23326245; NAS PMID:28746375
- GMC2 (Gmc2p): involved in, IMP PMID:23326245; NAS PMID:28746375
- HFM1 (DNA helicase): involved in, IMP PMID:15066280
- HOP1 (Hop1p): involved in, NAS PMID:28746375
- HOP2 (Hop2p): involved in, IMP PMID:16581767
- MEC1 (protein kinase MEC1): involved in, IMP PMID:10511543
- MEI5 (Mei5p): involved in, IMP PMID:15579681; IMP PMID:15620352; NAS PMID:15620352
- MER1 (Mer1p): involved in, IGI with SPO13 PMID:2659434; IMP PMID:2659434
- MLH1 (mismatch repair ATPase MLH1): involved in, IMP PMID:10570173
- MLH2 (mismatch repair protein MLH2): involved in, IMP PMID:15467363
- MLH3 (mismatch repair protein MLH3): involved in, IMP PMID:10570173
- MMS4 (Mms4p): involved in, IGI with SPO11 PMID:11641278; IGI with SPO13 PMID:11641278; NAS PMID:15590332; IMP PMID:18615017
- MND1 (Mnd1p): involved in, IMP PMID:11470404; IMP PMID:16581767; IEA
- MND2 (Mnd2p): involved in, IMP PMID:11470404
- MRE11 (MRX complex nuclease subunit): involved in, IMP PMID:8417989
- MSC1 (double-strand break repair enhancer MSC1): involved in, IMP PMID:10511544
- MSC3 (Msc3p): involved in, IMP PMID:10511544
- MSC6 (Msc6p): involved in, IMP PMID:10511544
- MSC7 (meiotic recombination directing protein): involved in, IMP PMID:10511544
- MSH4 (MutS family protein MSH4): involved in, IMP PMID:11454751; NAS PMID:15611158; IMP PMID:18615017; IMP PMID:7622037; 1 more
- MSH5 (MutS family protein MSH5): involved in, IMP PMID:15066280; NAS PMID:15611158; IMP PMID:8001134; IMP PMID:9374523
- MUS81 (Mus81p): involved in, IGI with SPO11 PMID:11641278; IGI with SPO13 PMID:11641278; NAS PMID:15590332
- NDJ1 (Ndj1p): involved in, IMP PMID:16648465
- PCH2 (Pch2p): involved in, IMP PMID:18305165; IBA
- RAD17 (Rad17p): involved in, IMP PMID:10511543; IEA
- RAD24 (Rad24p): involved in, IMP PMID:10511543
- RAD51 (recombinase RAD51): involved in, IMP PMID:16581767; IDA PMID:22955832; IBA; IEA
- RAD54 (DNA-dependent ATPase RAD54): involved in, IBA
- RAD55 (putative DNA-dependent ATPase RAD55): involved in, IBA
- RDH54 (DNA-dependent ATPase RDH54): involved in, IMP PMID:9409819; IMP PMID:9409820; IBA
- REC102 (Rec102p): involved in, IMP PMID:1732169
- REC104 (Rec104p): involved in, IMP PMID:9177999
- REC107 (Rec107p): involved in, IMP PMID:8536989; IEA
- REC114 (Rec114p): involved in, IMP PMID:8417989; IEA
- REC8 (Rec8p): involved in, IMP PMID:10412984
- RED1 (Red1p): involved in, NAS PMID:28746375; IEA
- RFA1 (replication factor A subunit protein RFA1): involved in, IMP PMID:12072452
- RFA2 (Rfa2p): involved in, IPI with RFA1 PMID:2554144
- RFA3 (Rfa3p): involved in, IPI with RFA1 PMID:2554144
- RIM4 (Rim4p): involved in, IMP PMID:11713679
- RMR1 (Rmr1p): involved in, IMP PMID:18069899
- SAE3 (Sae3p): involved in, NAS PMID:15620352; IMP PMID:9215889
- SKI8 (SKI complex subunit WD repeat protein SKI8): involved in, IGI with SPO11 PMID:14992724; IMP PMID:14992724; IPI with SPO11 PMID:14992724
- SMC3 (cohesin subunit SMC3): involved in, IMP PMID:10412984
- SPO11 (DNA topoisomerase (ATP-hydrolyzing)): involved in, IBA
- SPO16 (Spo16p): involved in, NAS PMID:30566683
- SPO22 (Spo22p): involved in, NAS PMID:30566683
- TOP2 (DNA topoisomerase 2): involved in, IMP PMID:2156624; IEA
- TOP3 (DNA topoisomerase 3): involved in, IMP PMID:1328869
- ZIP1 (Zip1p): involved in, IMP PMID:15066280; NAS PMID:28746375
- ZIP2 (Zip2p): involved in, IMP PMID:15066280; NAS PMID:30566683

Complexes and other annotated entities (6):
- MEI5-SAE3 recombination assembly factor complex: involved in, NAS PMID:15620352
- MUS81-MMS4 structure-specific endonuclease complex: involved in, NAS PMID:15590332
- MutSgamma meiotic recombination complex: involved in, NAS PMID:15611158
- SPO16:ZIP2: involved in, NAS PMID:30566683
- Synaptonemal complex: involved in, NAS PMID:28746375
- ZZS complex: involved in, NAS PMID:30566683

Further genes annotated to more specific terms (11):
CDC7, SEN1, RAD1, MHF1, MSH2, SLX4, MHF2, RAD52, CDC5, FUN30, MCM21

Identifier: GO:0007131
Synonyms: gene conversion with reciprocal crossover
Parent terms: is a reciprocal homologous recombination; is a meiotic cell cycle process; part of meiosis I
Child terms with annotated genes: meiotic joint molecule formation (5); resolution of meiotic recombination intermediates (8); meiotic DNA recombinase assembly involved in reciprocal meiotic recombination (1); meiotic strand invasion involved in reciprocal meiotic recombination (2); meiotic mismatch repair involved in reciprocal meiotic recombination (1); meiotic DNA double-strand break formation involved in reciprocal meiotic recombination (1); chiasma assembly (1); regulation of meiotic DNA double-strand break formation involved in reciprocal meiotic recombination (3); double-strand break repair involved in meiotic recombination (3)
